Organism: Homo sapiens
Source: Enrichr library BioPlex 2017
Set type: proteins that physically interact with the named protein or belong to its complex
Resource: http://bioplex.hms.harvard.edu/

Genes (10):
CETN1, CETN2, CETN3, GCNT3, ISLR, LGALS3BP, METTL21C, MRPL12, NIT1, WDTC1

Gene set: BCKDK
